Organism: Homo sapiens
Source: Harmonizome dataset HPO Gene-Disease Associations
Set type: phenotype
Association: gene-phenotype associations by mapping disease genes to disease phenotypes
Measurement: association by data aggregation

Genes (12):
ATL3, BANF1, COL3A1, CTSC, CTSK, FLNA, HPGD, LMNA, NOTCH2, RETREG1, WNK1, ZMPSTE24

Gene set: osteolytic defects of the hand bones
Link: http://compbio.charite.de/hpoweb/showterm?id=HP:0009699
